# primary ciliary dyskinesia 3

Organism: Mus musculus
Source: Rat Genome Database disease ontology annotations
Evidence codes: IAGP association of genotype and phenotype; ISO sequence orthology

A primary ciliary dyskinesia that is characterized by autosomal recessive inheritance with outer dynein arm defect, ciliary akinesia and variable occurence of situs inversus and has material basis in homozygous or compound heterozygous mutation in the DNAH5 gene on chromosome 5p15.

Genes annotated directly (4):
- Crebbp (CREB binding protein): ISO from ClinVar PMID:25741868
- Dnah5 (dynein, axonemal, heavy chain 5): IAGP from MouseDO; ISO from CTD; ISO from OMIM; 1 more
- Dnah7b (dynein, axonemal, heavy chain 7B): ISO from ClinVar PMID:25741868
- Gipc3 (GIPC PDZ domain containing family, member 3): ISO from ClinVar PMID:25741868

Genes annotated directly: ISO from ClinVar (5):
- Ccdc40 (coiled-coil domain containing 40)
- Gas2l2 (growth arrest-specific 2 like 2)
- Mcidas (multiciliate differentiation and DNA synthesis associated cell cycle protein)
- Mpeg1 (macrophage expressed gene 1)
- Nfkb1 (nuclear factor of kappa light polypeptide gene enhancer in B cells 1, p105)

Identifier: DOID:0110599
Synonyms: CILD3; DNAH5-RELATED CONDITION; primary ciliary dyskinesia 3, with or without situs inversus
Parent terms: is a primary ciliary dyskinesia
